Set: MP_RETINA_DETACHMENT
Species: Mus musculus
Database: MSigDB 2026.2.Mm, Mammalian Phenotype Ontology
Description: part or all of the retinal neural layer is separated from the outer pigmented layer of the retina; may occur with aging or as a result of trauma
Exact source: MP:0003099

Members (14):
- Best1 (bestrophin 1)
- Sparc (secreted acidic cysteine rich glycoprotein)
- Mitf (melanogenesis associated transcription factor)
- Slc4a5 (solute carrier family 4, sodium bicarbonate cotransporter, member 5)
- Cdkn2a (cyclin dependent kinase inhibitor 2A)
- Efemp1 (epidermal growth factor-containing fibulin-like extracellular matrix protein 1)
- Rpl24 (ribosomal protein L24)
- Rho (rhodopsin)
- Ldlr (low density lipoprotein receptor)
- Cfh (complement component factor h)
- Stk35 (serine/threonine kinase 35)
- Bmp4 (bone morphogenetic protein 4)
- Pdgfrb (platelet derived growth factor receptor, beta polypeptide)
- Prkcq (protein kinase C, theta)
